# ATF3 (activating transcription factor 3) (part 2 of 8)

Organism: Homo sapiens
Source: GTRD 20.06
Method: at least one ChIP-seq meta-cluster of the factor in the promoter, -1000 to +100 bp from the transcription start site

Bound genes, continued:
MFN2, SLCO2B1, SRRT, ZEB1, CELSR3, TAP2, RNU6-243P, ENSG00000267268, RTF1, CMTR1, FIGNL2-DT, SNORD118, RCAN3, ENSG00000283101, EXOSC5, SMDT1, PTK6, KIAA1586, ENSG00000273015, AC068987.1, ENSG00000217718, NT5DC3, RGMB, CAPS, ENSG00000235151,
PSMC6, LINC01513, LOC101927344, ANKRD13A, AC127024.2, POLR1HASP, ERGIC1, HEBP2, ITGAL, OLIG2, RNVU1-34, EIF4G1, CD163, SLC22A2, ANKRD34A, PNPLA5, TCF7, RNU7-1, TFDP2, SLC30A2, IGF2-AS, SPAG5, HP1BP3, GFRA3, RNU6-293P,
RBFOX2, EVA1B, MOB1B, NAA50, PEX11B, LINC02569, TAF15, RSPH14, SDCBP, INTU, GASK1B-AS1, ZNF226, CCNJL, ENSG00000253257, MADCAM1, HSDL2, ENSG00000250344, TIGD3, ZNF519, FRG1CP, RPL12P5, CPN2, RPL35P1, AC082651.4, HTR3E,
NAP1L1, TSPAN31, PM20D2, FLNB, ENSG00000177173, RTBDN, GLT8D1, AC002064.2, ENSG00000159216, KCNT1, KLHDC10, INPP5A, ENSG00000223546, RNA5SP122, AC027031.2, CHD6, COPS3, NADSYN1, CUTC, HSPA12A-AS1, AC009509.2, DIAPH1, LINC01990, ZNF814, IL1B,
ENSG00000246323, C16orf96, LINC02590, FBXO25, SF1, AC025442.1, CBX2, RNU6-9, ZNF624, AMPD3, ENSG00000274798, CCNF, ENSG00000262495, CAPN8, SLC25A33, OSCP1, ENSG00000226965, C16orf46, ANKRD53, SLC7A8, ANAPC10, HTR1D, FLG-AS1, AIFM1, ZNF620,
OSER1-DT, ZCCHC18, MIR146B, ENSG00000266718, PHF11, ARMH3, SNAI3-AS1, ENSG00000267604, MFSD8, METTL2B, ENSG00000253477, ENSG00000226478, ENSG00000258754, ENSG00000273179, CERS4, ZNF71, DENND4C, VCF2, SEC24C, ENSG00000267662, SAT2, ATP1A4, ENSG00000232879, MTND3P9, COL4A2,
ENSG00000214132, TMEM18, ENSG00000280211, TCP1, ABCG1, MOAP1, SLC41A1, MANSC1, ZKSCAN8, GYPA, CDS2, SRCAP, HIF1A, ARMC8, ACSS1, TRAJ7, VPS37C, AC093904.1, PLXNA3, HABP4, LINC01370, GPATCH2L, TMEM183A, PTPN18, KRR1,
VWA5B1, SLC75A1, TENT5D, HAMP, PIGT, CREB5, LBR, MEST, LIN7B, AC004803.1, SLC5A3, PDCL3, ENSG00000270876, PMS2, ENSG00000248161, DYRK2, ZNF730, ZSCAN10, BOLA2P3, KATNBL1P5, DYRK4, AL133304.3, PPP1R8P1, ENSG00000214433, GCAT,
ACTR3C, PRKAB1, CYC1, NUMA1-AS1, AL450306.1, GTF3C2-AS2, TMX1, NAT2, NR2F1-AS1, TUSC3, LPGAT1, MNAT1, KCNQ4, QTRT2, ENSG00000250698, MTRR, AGO4, ARL4A, KIF2B, ENSG00000241889, AL512488.1, ENSG00000259275, KPNB1, AL117379.1, CLUH,
MHENCR, ENSG00000236318, C10orf95-AS1, NR5A1, KRT7-AS, PATL1, MTCL1, PICALM, SLC29A1, CALD1, FNIP2, FAHD2A, AP005264.1, CHP1, C1orf105, FAM171A1, MOV10L1, DEGS2, CRISPLD1, CAPRIN2, PLLP, AL158151.3, MIR4512, ADAM17, LINC02453,
SUN3, NTHL1, ENSG00000251107, DAPK3, CYP4F11, DSTYK, CREB3L1, FHL1P1, FBXO45, LOC124904917, ENSG00000270084, ENSG00000255073, RBBP5, ORMDL1P1, AL137078.2, SLX4, STX8, NBR2, ERGIC3, SAFB2, LHPP, IQCC, AC018648.1, CRYBG1, LOC442427,
MPPE1, OOSP1P1, LOC124906346, SF3A2, YY1, ENSG00000261574, ENSG00000260908, AC090912.1, PPP2R5B, COX16, CCDC7, LOC105370777, MEIS3, MTRES1, CIMIP6, CAMK2N1, TEAD2, MRPL34, ENSG00000185960, ENSG00000246877, SDAD1P1, ZBTB35, FAM168B, ARMCX5, TBK1,
ENSG00000225442, TADA3, SLFN12, FOXD1, ZIC4, RHBDD1, LINC02547, ARHGEF37, DIAPH2-AS1, DMD, LRRC27, UCHL1-DT, SDC2, STAG3, IMPDH2, PIK3IP1, ENSG00000214900, HOXC8, ENSG00000228111, BMERB1, ZNF746, ENSG00000262810, AC005332.4, PPFIA1, ENSG00000280116,
GALT, AC103952.1, AC121761.2, AKR1B10, FLJ38576, FLRT2, WDR5B, AC023632.5, AP001107.2, CBX3P2, RAB36, TMEM161B, MFSD6, IPMK, ZNF568, TIMM8A, ENSG00000257119, CHTF8, FTSJ1, AC007834.1, HEMK2, LRRC8B, NUS1, PSMD6, AJ009632.2,
STMN1, RSL1D1, RPL13, DCAF17, HLA-B, BMP8B, IKZF5, KCNJ6, WWOX, CPT1A, GANAB, LOC124909496, FAM81A, ENSG00000229766, LOC100507250, ERVFRD-1, SDAD1, MIR5191, RITA1, ENSG00000230658, ZFP28-DT, ENSG00000245694, SRP68, MEMO1, OCLN,
DNAH12, ZNF491, ZFP36, ENSG00000270330, TOP2B, ENSG00000145075, SULT1B1, AC093248.1, GRK2, ORM1, CDC14A, ENSG00000225169, CHRNA5, Z98884.1, ENSG00000242727, CD37, ZNHIT3, AL590822.1, ENSG00000249540, DENND6A, DYRK3, GBX2, RNVU1-7, INSIG1-DT, UQCRC1,
FSD2, LOC105373974, CXCL2, DHODH, ZNF215, NACC2, FAM111B, TRIT1, ENSG00000257649, ENSG00000280028, VPS13A-AS1, DHCR7-DT, PLD3, TRERF1, SLC2A14, ENSG00000280987, MT-ND4L, NCEH1, CCDC169, ENSG00000263370, CWF19L1, STXBP3, SLCO3A1, MYH14, SIM1,
ENSG00000272639, UACA, TMEFF1, LINC02314, RIC1, CMPK2, PPID, ELANE, SNX9, SLC12A2, SOX5-AS1, ZNF594-DT, C11orf65, ZMYM4, TRAPPC1, SSBP3, TRIM9, EVI2B, CNOT4, FABP7, RARG, DUSP6, THBS1, ENSG00000218175, AC087280.2,
PCYOX1L, NR1I3, ZNF555, LINC00365, ENSG00000231304, PNPLA4, TANC2, MFNG, SYNPO, HSPA6, EIF3E, ZNF613, ALG11, LOC101928188, BRF1, MUC12-AS1, HDAC10, TRPM8, ENSG00000245322, PYM1, KCTD18, KLHL4, KCNK7, LINC03034, POGLUT2,
AL133551.1, DOCK1, NANP, LRRCC1, SCIN, CPLX1, ANO9, AP1G2, MINDY2, UTP4, TAF6, MNT, RABGAP1L-DT, FXYD5, RPLP1P13, FANCB, ZNF584, AC087749.2, ENSG00000261717, LINC01126, ENSG00000249673, DPH5-DT, CCBE1, SNORA75, KCTD21-AS1,
MAGOH, TMEM41B, COX8CP1, PDF, RINT1, DHPS, CACNA1D, NEIL1, ZNF202, STARD9, FGF13, TSPAN17, HASPIN, ENSG00000272172, WDR5B-DT, CPE, CLPTM1L, ENSG00000228481, MSL3, ENSG00000218027, ENSG00000228801, AC018607.1, HTR7P1, TBX5, MED12L,
CLEC3A, ADAMTS7P3, IPO9, ENPP2, RPL23AP8, ENSG00000243347, ENSG00000280340, EPHA7, RNY1, AC105137.2, ZFP91, BBLN, CCDC142, HSDL1, EXOC4, RPA3, BBS1, GPR50, ZNF816-ZNF321P, IQGAP1, MBOAT7, H2BC8, ENSG00000213133, AC011510.1, FNDC3A,
KPNA5, S1PR4, GDF9, UBE2J2, ENSG00000268486, LINC01818, ZNF804A, SEPTIN7P1, DDX11L2, SLC16A7, GTPBP3, LOC400026, ENSG00000256632, AHI1-DT, HACL1, MARCHF7, SSBL5P, VPS50, RB1, ZMIZ1, AP006621.4, SATB1, RMDN1, PYROXD1, TMEM91,
HS6ST3, LINC00303, GHITM, VPS72, RNU1-31P, ATXN7L1, ING2, HABP2, AZGP1, GAP43, MARCHF5, ENSG00000250538, LSM5, KBTBD8, AIRIM, ZNF790, ANKRD11-AS2, WRAP73, ENSG00000270024, ENSG00000279220, INO80B, SCP2, LINC01523, C6orf52, TSC22D1-AS1,
FHL3, CDH26, KIFC3, ENSG00000233405, HSPB2-C11orf52, AC100775.1, TPM3P9, COL4A1, FADS3, OTC, RPS6KA5, CGRRF1, SLC19A2, SCNN1A, ENSG00000253100, MAFB, HNRNPUL2-BSCL2, CTAGE7P, FAM120C, THRB, RNF157, RCN1, NTMT2, DOLPP1, CYTH1,
BOLA1, AC027449.1, WNT1, FBXO2, AC068888.2, AC009166.1, AC118758.3, RPL21P18, UTP20, COX10, ARIH1, ENSG00000242687, EDC4, MIR210, R3HDM2-DT, NOM1, ENSG00000258461, PPWD1, IRGQ, ZFP62, GORAB-AS1, EPB41L4A, TRIM3, ENSG00000257476, ZDHHC2,
RNASEH1P2, VDAC2, ZNF442, AC078777.1, ZMYM2, ENSG00000270177, MIR933, AC009269.3, EIF1AY, PALLD, ENSG00000278513, EP300-AS1, ORC6, SLC19A1, ENSG00000252410, ENSG00000215734, KIAA1671, SNORD114-27, ENSG00000249669, ENSG00000231516, SDHB, AMFR, AC011495.3, TTC16, NKPD1,
ACP2, MIEF2, CPEB3, MED28, CMC4, SCN5A, ENSG00000186184, ENSG00000197099, STK3, AC027307.3, AC008592.2, PIF1, DUSP12, ENY2, TEX26-AS2, NUDT19P5, AC116025.2, ENSG00000267140, AL138760.1, ENSG00000273961, HCG20, HGS, KNL1, ZNF683, ADGRD1,
SCAT8, ENSG00000175170, IL33, ENSG00000270729, JAG2, PDE6D, SLC25A28, PPP1R7, ZNF35, CTTNBP2NL, LIG3, PPP1R9B, SART3, NRG1-IT3, SIX1, CDC37L1-DT, ENSG00000280303, TPH2, ZNF250, KLHL26, ETV6, SFT2D2, CDCA3, VBP1, ENSG00000257199,
RBMS3, PXK, RPL32P30, ENSG00000206120, STK17A, HSD17B3-AS1, MIR3124, SMG5, LOC124904613, ENSG00000279161, NT5M, P4HB, PRG4, DENND6A-DT, PROSER2-AS1, CCDC124, AC110285.6, IER5L, TMCO1, SLC25A45, KIAA1549, TBC1D25, RBBP9, HELQ, UBR2,
CBR3, TMEM192, ENSG00000270136, LYRM2, LINC00504, AC093627.3, FGFR1, GNAQ, SELENOM, GPRIN1, AC026461.3, AC100791.1, CHMP4B, AHCYP4, GNAI2, DNAH6, SPACA3, ENSG00000263020, OPA1, PIP5KL1, AKTIP, ZNF280B, ENSG00000227028, CEMP1, ENSG00000267416,
SNX3, IKZF3, TSTD2, DDX59, MKRN3, C1orf52, CMKLR2, AL645941.1, ENSG00000230952, SERPING1, IWS1, ZMPSTE24, SF3B2, KCNAB3, AC012508.1, NTF3, TWF2, ARC, SOX2-OT, IGSF23, CEP126, PLXNC1, LOC105375303, ENSG00000224441, TMOD3,
GLRB, ADAMTS17, VDAC1, RNF41, ADD3, ENSG00000240790, ENSG00000224027, ENSG00000260803, ATP6V1E2, STX11, SMAD4, C1D, CMARR, ENSG00000279306, ARFGAP2, PELP1, IGSF21, CCDC181, C14orf119, HSCB, AC011374.2, MAPKBP1, SNX5, ENSG00000267303, STOX1,
LOC730098, STAM-DT, ZNF286A, AKIRIN2, ZNF525, SMC5, ADORA2A, LOC105375743, KHK, FBXO38, RN7SL241P, CYP3A7, DPY19L2P1, ENSG00000231920, BMP2K, IDO1, AL117332.1, CLDN14, TTC36-AS1, LINC02525, AVPR2, AP001172.1, TMEM275, DAND5, CCNK,
AC004825.2, LINC01756, ENSG00000182351, ZCCHC9, WASL, BEND6, ENSG00000179038, ENSG00000204709, FITM2, ENSG00000273046, TRNAU1AP, ERICH1, DYNLL1, SPATA22, EMX2OS, GGCT, ERN1, GUCY1A1, STARD3NL, HMGCL, TEAD1, PDE1B, TSPAN19, BCAP31, LINC00161,
HSPA12A, ENSG00000269304, TMEM273, BCL2L2, FGD5P1, PJA1, ZCCHC7, TSPAN15, LINC01498, AHRR, ASRGL1, LHFPL6, AC126696.1, SMARCAD1, PPP1R16A, VWA7, ENSG00000271414, RXFP3, AC116021.1, DEXI, ARHGAP26, GRIPAP1, SAMD4A, ENPP4, TCEA2,
TEAD4, VWA8, KANK3, THAP2, KCNC4, AL513211.1, RPS24, CFAP418, RNU6-946P, ENSG00000267314, ENSG00000250330, SAAL1, STIM2-AS1, DMRTA2, C1orf122, RAD51AP1, LEO1, ENSG00000258256, MIRLET7A2, RFXANK, APH1A, ENSG00000278451, SLC14A2, RAB37, PCBD1,
ENSG00000283332, COIL, RNF32, BHLHA15, PAQR8, MCMBP, MORF4L1, ENSG00000229473, EVI5L, THBS3-AS1, EFNB2, FRG1JP, MAP4K3, MIR6821, CAP1P2, ABHD17B, AC006116.5, NUP93-DT, PHACTR1, CARD14, AL365436.2, KIF24, ENSG00000256951, ENSG00000256196, HAVCR1,
SECISBP2, ENSG00000224563, H3C12, TWNK, CYBA, TEN1-CDK3, ENSG00000271002, SCAF11, ZC3HAV1L, MAP2K3, C16orf95-DT, ZSCAN32, PASK, COA3, AC023790.2, ENC1, ENSG00000237276, TOLLIP-DT, CATSPERG, ENSG00000280194, NDUFV1, SIN3B, SKOR1-AS1, ENSG00000224505, MTR,
ENSG00000256500, SRPK2, LOC124904695, AL390860.1, EML4, VPS53, ENSG00000236504, ENSG00000260148, UBE2V1P4, IGLV6-57, FXYD4, ENSG00000232983, PROX1, PRKCA, CECR2, STRADA, CEP41, AC026770.1, LINC02897, PARP9, ENSG00000280683, YJU2, LIPC-AS1, ZNF696, ANKRD13C,
AC090617.2, MIR449C, SMARCD1, MRPL2, HOGA1, ENSG00000276919, NT5C3A, CFAP210, YJU2B, TACR1, STK38, ENSG00000232480, ENO1-AS1, ENSG00000254553, AC097639.1, EMC9, BIN3, BCL2L2-PABPN1, MIR1276, CBY1, SNAI1, EPS15-AS1, FUT1, AP001363.2, NUTM2A-AS1,
ACAA2, FAM174A-DT, USP42, SYT17, ENSG00000262587, ERG, AL161638.1, RDUR, ENSG00000260213, ENSG00000261496, TNK1, SDR42E1, ZNF341-AS1, RNF214, ENSG00000279708, ENSG00000273025, ENSG00000231881, TMEM139, ABCB1, G3BP2, ZNF572, MIR7152, PGBD4, HMGCS2, IQSEC3,
ANKRD37, RXFP1, SCNN1G, CHD4, SLC16A4, PPIF, ZDHHC17, LCN15, SLAMF8, RAPGEF3, TLX3, STAG3L5P, CDKN2B, FMO5, PALMD, AL137802.2, MAN2B2, MAP6D1, PKP4, PPP1R1C, ENSG00000234350, THEM6, MYCBP, CFAP157, KBTBD11-OT1,
ENAH, ECE1, CLEC4OP, UHRF1, PPP4R1, ENSG00000259084, ZCCHC14, AC009686.1, MIR106B, AC114271.1, KCNJ11, ENSG00000253047, FOXK2, ENSG00000234076, MIR877, CEP97, OSTM1, ZNG1A, SNORD114-15, AC008147.1, GGT1, PLCXD2, SLC60A2-DT, SERTAD3-AS1, LOC105369167,
HACD2, XRN2, SSH2, ENSG00000270393, CSTPP1, CCL4, SNX21, CDYL2, ENSG00000252230, SERPINB5, THEM4, CTDP1, CASC2, MAST3, ENSG00000201581, HIVEP1, PPP1R2C, TOR1AIP1, SCD5, R3HDM1, WAPL, AC053503.4, EPCIP-AS1, DMWD, LILRB4,
PDE7A, DLGAP5, ANKRD46, ENSG00000272645, CIBAR1, PRKAR1B, AASDHPPT, ATP5MFP1, HSPG2, ENSG00000164053, WDPCP, LINC00174, PHYKPL, CCDC159, RANBP6, MRPL28, RNASE11, CDH18-AS1, LINC02236, MIR4440, TTC23L, CCDC86P2, APRT, CAMK1D, CRYZL2P,
CDIPT, TMED10, H2AC17, RAP1GDS1, AC092941.2, ENSG00000260274, CATIP-AS1, RPS9, ZFAND4, SPX, DNAJC16, ENSG00000242440, AC069209.1, RUSF1, PTGS2, LSM7, ALDH1A3, SNRPD1, DNASE1L1, CCDC107, AL139280.1, NCDN, SLX9, ESRP1, EEF2K,
UPF3A, AC090826.2, SUZ12, ITFG2-AS1, RTEL1, RNU5A-3P, LOC105377329, ENSG00000225603, TIRAP-AS1, HORMAD1, NOS2, RIPOR1, KLHL24, PSMG4, POU2F3, ZNF592, SMLR1, SLC30A8, ASPM, LINC01671, C18orf54, PRPF8, STC1, OSBPL6, ATP13A2,
ARFGEF1, RN7SL672P, PNKP, LIN28B, KCNAB2, FBXL2, GCDH, ELAC1, ATP5F1D, CLXN, MADD, AP001046.1, RNF213, TTC19, NID2, SNORD27, TTC32, AC004160.1, ENSG00000229068, ENSG00000203546, ANKFY1, MTDHP3, ENSG00000244286, AC074029.3, RTCB,
ELP5, NEUROG2-AS1, SFRP2, ENSG00000243243, PRPSAP2, TCF21, RPL30P12, GNPDA1, OSBPL7, TICAM1, RPS2P17, NRDE2, LINC00667, PPP1R3C, ENSG00000231529, BRD9, RARS2, XRCC6, ENSG00000233902, CSAD, MIR99AHG, CKAP2-DT, AC020900.1, FZD4-DT, KNG1,
PI4K2A, ZSCAN5A-AS1, SP100, DZIP3, XPO4, GGA2, PRPF38B, NDUFV3, SIGLEC10, LINC01679, SLC36A3, C8B, FBXW11, RNA5SP334, TTBK1, GAK, LRRTM2, TMEM63A, CDK18, SH3GLB1, AC009902.3, B3GNT8, PTPRS, MAGEH1, ARHGEF10,
ENSG00000228322, MCM10, ENSG00000260674, ENSG00000283515, KAT2A, ADAM11, ADGRB3, RARB, ENSG00000267827, B3GNT4, HEPH, ZBTB8B, NEK2, RNF24, AP003419.3, AL357033.3, TOX2, AP3B2, AMDHD2, LINC02192, DCLRE1A, CCND1, MRPS12, NOX5, IGFBP2,
NTMT1, BRI3P2, TMEM185B, AL691482.3, KPTN, TNNT2, SELENOO, PCF11, BNIP3L, GPR143, ENSG00000265316, AF129075.2, LOC102723324, UQCRB, DLX2-DT, KLHL12, AP005264.4, NMRK1, LYAR, ENSG00000280247, ZDHHC14, CA9, GRHL3, LMO2, ATF2,
DIAPH1-AS1, LCP1, TMEM256, PARD3, ETV7, GNAO1-DT, ENSG00000224157, USP34, CDKN1A, ENSG00000267905, KIAA1191, TRAP1, KCNQ1OT1, SUCLA2, ENSG00000244619, NACA4P, HOPX, AL136307.1, RASSF5, LOC101928417, PLA2G4E-AS1, FAM3A, LINC01029, MOCOS, ARHGAP15,
DHRS13, TRPV2, AC004771.3, MTHFR, FOXM1, LINC01742, URI1, UQCR10, ENSG00000228330, ITGAE, PGR, TEX22, ENSG00000264150, ENSG00000223920, CEP57, EIF4E3, LIMK1, AP003774.1, ZBTB37, TRBV20OR9-2, ATP10A, XKRX, GPD1L, SLC16A1, ATOH8,
ITGAM, KCNE1, SMPD1, ENOX2, MYLIP, C2CD3, ENSG00000250762, SNORA26, BIVM, MOK, EPPIN, ENSG00000249352, ENSG00000258048, SYP, PPP4R2, MIEN1, RNF5, ATP6V0E1, LRRC4, TMED4, LNX2, ENSG00000283208, RBBP7, TRAV8-4, LRRC75A,
ENSG00000283108, TRIM13, ENSG00000228234, ENSG00000247735, ETFBKMT, MIR9-3HG, SP140L, ATP6V1C1, RNU6-925P, ENSG00000278822, F3, CFAP52, FOXL1, ENSG00000225880, SOCS2, CPEB1, XKR9, DRG1, RBKS, ISOC1, GORAB, PHF12, MRPL13, ENSG00000230882, MIR6737,
RNF169, AC011511.3, NME2P2, ENSG00000233509, ZWINT, MTREX, CCIN, POLR1B, ZNF780B, ENSG00000231169, ENSG00000178882, USP8, TBL2, LINC02293, EXOSC6, RNU6-1131P, EWSR1, BORA, PPP2R2C, OVCA2, RPL10A, ADARB2, CDH20, AL020997.2, SIRT7,
ANKRD7, RABGAP1, NUDT19, TSPAN9, AC135178.2, GBP2, KIAA2013, FLT1, LOC115308161, C8orf82, MIR1915HG, AC073333.1, C1GALT1C1, NUMBL, USB1, AC091979.2, AC067930.1, HSPA4L, VILL, FGB, CNTNAP2, PSME3, CHIT1, RNF167, NPAS1,
CATSPER1, LOC102723971, SDR39U1, FLNA, ENSG00000219682, ARMC12, CRTAM, AC120024.1, CHCHD2P1, GLYR1, S100A1, AL352984.1, AC009522.1, HOXA11, SETMAR, WDR59, C12orf76, CDK9, LOC112268136, AC009806.1, AC233992.3, ENSG00000259827, MAP3K8, GNA14, POU3F2,
RXYLT1, TMC1, AC087752.3, HOXD10, ZBTB16, EIF2B3, LOC100505774, PJVK, TCAF1, IFIH1, ZNRF3, ZNF101, HACD4, GPX4, ENSG00000267113, RASA3, GPATCH4, GTF3C2, ALG1L9P, ANK3, RN7SKP92, AC123912.2, BRD7, GABARAPL1, TCEAL3,
NSMCE1-DT, ANAPC5, SPART, MTERF2, OPLAH, HLA-DOB, LINC01145, FSIP2, ENSG00000280852, ANKDD1A, IFNAR1, MAN2A2, ENSG00000230273, AL158832.1, BIRC2, KMT2D, COL14A1, SLC29A2, PURB, ENSG00000260572, TEX26, BMP4, SELENOT, NEUROG2, CEP192,
SEC14L3, ENSG00000235095, CHCHD5, RNU6-869P, PTPRM, LAMA1, SKIDA1, COL9A3, ENSG00000226330, AC009163.7, ENSG00000223745, ARV1, KIAA0753, SLC16A2, SLC4A4, SLC10A6, AC132872.1, MRM1, H3-3B, PSMA7, ENSG00000227177, NCAPD3, SRRM4, CT69, KRABD2,
FGA, FOXP2, BBS7-DT, STT3A, ANKRD42-DT, TSNARE1, PRR7, CCDC169-SOHLH2, ISCA1, SEL1L, ENSG00000270422, RNU6-1044P, TUBA1B, POLR2I, SSBP2, HBQ1, ENSG00000178636, CIB3, HECTD2, DDHD1-DT, ENSG00000145979, KRT7, PRODHLP, LINC01234, NFU1,
ENSG00000235280, DOCK9, SMIM30, CAPNS1, CYP2B7P, NUP54, ENSG00000241057, RNF139, SEMA3E, FCAMR, RPL18AP6, ZNF8-ERVK3-1, RBM12B, CDIN1, ENSG00000267648, FAUP3, GUSBP5, ENSG00000248503, PMS2CL, TLR3, ENSG00000230914, KLF14, GIN1, DTD1, STX3,
TRIM62, RPP25, DUSP10, SPPL2A, JPX, BRIP1, SORBS2, CCDC38, LINC02532, AP3D1, LOC124903420, MTCO1P11, TICAM2, RALB, BAZ2B-AS1, TTC9-DT, ZNF843, PRKAR1A, NTRK1, KAT2B, MAP2K2, ENSG00000234026, CTSC, CD9, SNORA24,
LOC124900453, CCDC158, ENSG00000275406, ATOX1, ENSG00000254791, NQO1-DT, BRINP3-DT, FAM110C, MT-ND4, COPS6, AJ009632.1, DHRS1, INTS6-AS1, CLCN3, DPY30, KIF14, MYH9-DT, FBXO34-AS1, RNU6-189P, PPP1R35, ACOT11, FDPS, ENSG00000279524, ENSG00000230372, ENSG00000176912,
SLC13A3, RTN4IP1, WRAP53, C2CD4A, CEP85, CACTIN-AS1, NFKBIE, LRRC34, ENSG00000238220, RBMS1, IDI2-AS1, TBC1D3P6, AC134043.2, ENSG00000255910, CTBP1-DT, ENSG00000224861, AC005523.2, CCNH, CASK, AC113192.3, ENSG00000271779, CAMSAP1, ADGRG7, IGFL4, SC5D,
SLC30A6-DT, MIR6752, GK2, INAFM1, PPME1, EPM2A, HEMK1, BAG6, YARS2, ENSG00000213786, ARSF, HCG11, SLC33A2, DNLZ, MMADHC, CTBP1-AS, ENSG00000267110, NUTM1, KIF1C, ISYNA1, LAMTOR3, PAXBP1-AS1, ENSG00000257924, MIR548AW, NKAPP1,
LOC101927588, MON1B, PIERCE1, THAP8, VINAC1P, RNU5E-1, TDRD3, HOXC13-AS, R3HDM4, JOSD2, OTULIN-DT, RAB3IL1, KRI1, ENSG00000237643, RUNX2, ACVR2B, AL359182.1, HSD17B12, CCDC85C, PTGER1, BCL2L1, AL137060.3, MINDY3, ENSG00000280326, EXD1,
MND1, SLC25A38, ENSG00000260000, WDR87BP, CREB3L3, L3MBTL2, NHSL1, PPM1F, CARMIL1, AL139118.1, SNX14, MRTFB, CZIB, SEPTIN7P6, AC104564.3, PLEKHG5, SNRNP27, SLC25A22, IZUMO2, TMX2-CTNND1, GLTC1, TUBA1C, PGCKA1, CTNS, VCPKMT,
CPEB1-AS1, RNU6-481P, LAMA5-AS1, UFD1, HBG2, ZNF337, SEL1L2, ENSG00000255864, AL451069.2, MIR152, ENSG00000268858, ZNF354C, ENSG00000231991, MARCHF2, RPL7AP47, ARHGEF40, CCDC110, USP35, ZNF587B, ENSG00000225401, INSC, RBM39, LDHD, RICTOR, CHST10,
FMNL3, ZNF138, CHD1L, FRS3, LOC101927572, GTPBP8, MT-TQ, AC112220.2, ZNF726, SLF2, HMGN1, LINC01910, ENSG00000249786, ST6GALNAC3, CCDC187, ENSG00000227370, AC016717.2, DEDD, CCDC137, RFESD, ENSG00000224647, VASP, ENSG00000234695, URB2, VLDLR,
RNU6-1068P, AL162151.1, ENSG00000188459, CD70, CTC1, ENSG00000259348, ENSG00000178836, TLE2, EGLN2, CHI3L1, ENSG00000254732, MT-ND2, RAB12, NGF, SURF4, MAPK6, BAALC, ENSG00000258704, ENSG00000267737, TGFBI, SAA2-SAA4, POT1, SSX2IP, ZNF513, ENSG00000267699,
LTV1, ENSG00000258955, PDGFC, CRLF3, LOC124902769, SDHAF1, PAK1IP1, SMG1P3, NAA80, PGAP6, PKDCC, STAC, ENSG00000239831, ZNF527, WASHC4, LINC03064, CA11, DDX46, KIAA1549L, TTI2, ENSG00000240132, DCLRE1C, AC079760.1, TPR, AL135905.1,
ENSG00000186854, THSD7A, SNORD2, C10orf88, AKT1, FAM171B, FUNDC2, DRC7, APPL1, ZFAND3-DT, FSCN1, UBE2A, THAP7-AS1, WFDC21P, ENSG00000275674, ZNF23, PARP3, SPATA16, ADGRL1-AS1, MAGOHB, PLAU, TAF13, DHTKD1, HSPB2, PRR27,
ABCB4, LINC03050, PPIE, EZH1, ENSG00000270781, CCNL1, SAXO5, DFFA, AC022400.4, APOA1, SFT2D3, SYNJ2, ENSG00000280104, AC211433.2, LINC01784, HDAC6, RPL23, ATP7B, ODAD3, H2BC15, CCDC66, ZFTRAF1, TDRD10, XRCC2, ENSG00000256128,
PRKACA, ENSG00000269761, LOC100287243, LIPC, PTPN9, ENSG00000259692, ENSG00000244167, C12orf60, TTC23L-AS1, NRAL, ATL3, SLC35A5, LINC02851, AL662797.1, TSC1, LINC00973, TAS2R2, DNMBP, USP22, PPM1A, B4GALT7, ENSG00000225850, ENSG00000260282, ZNF558, AL359710.1,
MET, DRC9, C3, SHARPIN, RIOK1, RAB3IP, ERC1, COMMD8, NABP1, SNX12, AL021391.1, KLK11, ENSG00000279283, ADCY3, ATP1A3, NGF-AS1, MTMR9, ENSG00000256407, ZNF397, TMEM38B, PRR4, TRA2A, ENSG00000267582, ENSG00000259632, LSP1,
LOC105376805, RNF168, C15orf61, RAB4A, MAEL, SGSM1, SEPTIN7P9, BTBD3, SUMO1, MEF2C, BCKDK, PROSER2, SERINC1, DAZAP2, IFRD2, ANKRD10, ENSG00000145391, LINC01738, CERS5, CYP1B1, ATF7IP, KATNIP, MIR663B, TMEM219, ZMIZ1-AS1,
GATA3, PCDH17, IL13, ENSG00000169253, ENSG00000119812, DPH2, AC099518.6, ENSG00000253840, FAM221A, AC104964.2, BORCS8, RPL30P9, SPATA2, TLDC2, CDC42EP2, PNMA1, PUS1, RAB4A-AS1, TNXB, VPS35, AHI1, MIR5708, DGCR2, PDE2A, UBE2D2,
ZNF738, ERBB2, FCHO2, LOC102724637, ENSG00000271714, TRGV1, ENSG00000242147, PEDS1-UBE2V1, MIR7854, ENSG00000237753, SLC18B1, DIAPH2, ENSG00000228998, HYAL2, AC109597.2, EIF2AK3-DT, AC091951.2, TBC1D31, SOAT2, RRP12, ENSG00000267398, AC087190.2, DOCK11, COX7A2, LOC101928107,
RAET1M, EPB41L5, TNFAIP6, SHANK1, SUGP2, RNU6-1216P, RAC1, GSDMD, RAMACL, IFNLR1, FLRT3, RHCE, METAP2, P3H3, PATL1-DT, PPP2CA, MEGF10, TNFRSF1A, AOX1, SULT2B1, FIZ1, CNTNAP1, LPAR1, MIR591, MIR17HG,
BSN, GLIPR1L2, SRP9, VGLL3, SMIM19, ENSG00000229582, FHIP1B, ENSG00000250264, RUFY2, FGF2, SETBP1-DT, NPC1L1, EXTL3-AS1, QPCT, ENSG00000279925, TOLLIP, MIR23A, ENSG00000230005, ENSG00000282975, LINC01703, MYADML, ENSG00000275688, CKAP2L, AC007114.2, RNF13,
ACYP2, ENSG00000256646, SORT1, UBXN2A, TSGA10, RNU6-1276P, ENSG00000262633, CCNYL2, FAM13C, CIP2A, ANK2, LINC01780, PGPEP1, ENSG00000246334, ITGA1, IDH1-AS1, CYB561D1, RNVU1-6, SEC14L5, DUSP11, ENSG00000181511, DPF2, BRD8, LINC03126, SEZ6,
LOC124903852, LOC101927798, TBC1D10B, LINC01436, SRGAP3-AS2, DDX10P2, ACIN1, DNAJA4, ZNF91, ENDOG, NEAT1, ENSG00000243538, ENSG00000224616, DNAH8, RIBC1, BAZ1A-AS1, NT5C, COPS4, IGFLR1, CASC11, ENSG00000236677, KLHDC7A, PRPF31, AL021707.7, ENSG00000279695,
TRIM14, MCTP2, ENSG00000279986, DGCR6L, RAMP2-AS1, RPS20P29, ENTREP3, FKBP4, ENSG00000272657, AL021578.1, ENSG00000266904, ENPP3, LRRC43, LOC124903670, LOC101927018, FYRD1, PABPC4, ENSG00000267559, DDX39B-AS1, TM4SF1, ZNF8-DT, ZNHIT2, C11orf52, PSMB5, NME4,
RANBP1, AL359881.3, AL353708.3, CHRM4, ITK, RNASEH1, GRM6, CEP350, LMO7-AS1, SLC7A11-AS1, MORN2, KCNH3, GRIN2B, TMEM126A, KIF16B, HPS6, AC005625.1, KCNG3, ENSG00000275915, ENSG00000241286, SRPK1, ACO2, GTF2A1L, POM121, AC010181.2,
ENSG00000254780, RPSAP52, SRSF5, UBE2C, NHLRC1, WDR19, AL031773.1, SMIM18, NOC4L, ZSWIM7, ENSG00000203321, ENSG00000258457, LNCMB1, CPNE6, EIF2S1, ZNF177, C10orf71, FAM187A, ENSG00000220412, DIS3L, LCA5L, IQANK1, DAP, TTC4, NRXN1,
SLC25A17, HOXC10, ARMC6, AC104532.2, RBBP6, ZNFX1, AL049870.3, ENSG00000236779, GPC1, SNORA80B, TRADD, NDUFC2, ENSG00000230593, ENSG00000205976, NFKBIA, REM2, SLC39A12, RARS1, ENSG00000255819, USP28, AQP5, RORA-AS1, AC020907.4, AL133481.1, VSTM2B,
SH3BGRL2, AGO2, GALNT3, FBXO34, ATG9A, GATA6, TUFT1, PITX1-AS1, ENSG00000255606, KANTR, MBP, ACSL1, MROCKI, LOC100506235, INHBB, ENSG00000267228, COBLL1, ENSG00000283224, ENSG00000271192, ENSG00000270929, IL6R, FIBCD1, LRRC37A7P, ETS2, PPP1R15B,
DYNC1LI2-DT, ENSG00000233937, COLGALT1, MLLT10, CAMK2B, SYAP1, FOXA3, RPL4, ZNF14, AC017083.1, ENSG00000249741, CCL2, NPY2R, AL132655.2, TAPBP, ZNF483, FXN, CENPI, CALHM3, ME3, RNU6-411P, MTHFS, ENSG00000269921, STARD6, ENSG00000229115,
ENSG00000214772, CREM, IRF5, TAF4, LANCL1, AL356652.1, PKP3, FAM186B, HSPA8, MYO7A, ENSG00000213450, THAP1, ENSG00000226445, SPAM1, ENSG00000204060, ENSG00000225964, ELOVL6, PPAT, AP004550.1, GCAWKR, IZUMO1R, NFYA, UQCRFS1-DT, ZNF185, DDX19A,
LOC100505985, PIGO, DNAH17, MBIP, ENSG00000229140, DIS3, RPS23, LINC02901, CCDC14, TNRC6A, NKX6-1, GNG7, TARBP2, RAET1K, C8A, PDLIM5, TNFAIP3, DAZAP1, ARHGAP29, OTUD6B-AS1, NUP43, PGRMC2, MED27, INPP4B, ENSG00000228305,
TMEM201, ENSG00000225511, SAMMSON, ZNF263, ENSG00000250853, ASH1L, ANKRD54, AC106739.1, RPSAP31, OLAH, MTIF3, ZSCAN31, ENSG00000277460, ANKRD36, VIM-AS1, MAD1L1, TRHDE, MIR1258, ENSG00000269151, MIR3199-2, ENSG00000225979, ENSG00000183122, MAP2K4, H4C5, LOC105378933,
KCNQ1, TRMT13, SLC35A4, KTI12, CDKN2C, ENSG00000267760, AL133299.1, ZNHIT6, ENSG00000238199, CATIP-AS2, COX18, ADM, AL049836.2, RANGAP1, MYBPHL, LOC100131496, DDAH1, RNU6-862P, LINC01164, UFD1-AS1, ARHGDIA, COG8, SLC6A6, PCGF6, LINC01852,
AL133387.1, ENSG00000261054, MTSS1, ENSG00000220666, PIDD1, CNOT7, GRK4, USP4, LYPLA2, SCN11A, HSPD1, PATL2, AL122008.1, ENSG00000279086, ENTPD2, GFRA2, ZFC3H1, TMEM117, ENSG00000279739, TENT4B, SIRT2, ZSCAN16-AS1, SCG2, KLHDC2, ENSG00000188365,
PHB1, ENSG00000261595, MILR1, NUCB1, TTC39A, KLF11, RNA5SP152, AC116036.2, KCNK16, SNRPD3, SRSF1, ENSG00000235672, KLK10, NFATC4, AC091564.6, ELP1, SLC35E3, AL031595.2, IDH3B, CSNK2A1, AGAP4, ENSG00000225173, ATP13A1, FDXR, KIF18B,
BHLHE41, HID1, GRIP1, SNAP25-AS1, ENSG00000238138, ENSG00000259354, PPM1L, FBXO22, GSN, C1orf74, CPA5, YWHAE, ENSG00000250031, ENSG00000259003, ENSG00000167774, TCAM1P, SFTPA2, AL035658.1, TYK2, SNORD42B, LOC100419293, FAIM, ANKRD13B, DRC1, DLG5,
PCNX4-DT, ZNRF1, DPH6-DT, ENSG00000259239, SAMD10, MT-TG, HAPSTR1, CFAP97, LRCH1, AC068987.2, AP3B1, CLIP2, SYNGR2, POLR2F-AS1, NTN4, KDSR, AC012485.1, C16orf95, ENSG00000214832, RUVBL1, HACD1, ENSG00000277142, ENSG00000272896, FRMD5, ZNF213-AS1,
ENSG00000216324, LMO4, ENSG00000245552, MTDHP1, ENSG00000237298, NRSN2-AS1, AC244250.1, ZNF701, ENSG00000228750, ZNF652, PPP3CA-DT, LOC105369147, JMJD4, LCK, ENSG00000229365, HMGN1P32, AC003101.2, AL663074.1, ENSG00000235121, FLNC-AS1, COL21A1, TPTEP1, ZNF569, LCOR, ANKRD26,
RAD51D, CAPS2, ENSG00000235084, ABCA15P, U62317.1, ENSG00000254779, DRC12, LOC101927557, TMEM177, HOXC13, ENSG00000274664, TARS1, ZSWIM6, PRIM2, ZNF888, FANCD2, SLC39A9, PCK2, SIRT3, AL139286.2, ENSG00000259815, SLC39A2, CHD9, ENSG00000236658, ATP5PB,
ENSG00000266441, CDCP1, RPL8, AL137071.1, ENSG00000215096, CCT7, SQLE-DT, AL133240.1, IPO7, ENSG00000224806, HOMER1, ENSG00000279273, NALCN, TENT5B, ENSG00000235501, GET4, RBP4, POPDC1-AS1, LINC01348, AC084036.1, AL161668.1, LINC02774, DNM2, DENND10, TOMM40,
DNAAF11, ENSG00000230124, NEURL3, GASK1B, TRIM33, EXD2, CACNA2D4, PEBP4, AC021016.3, PTPRC, MROH1, RAB34, RPPH1-2P, HSD17B7, PCDHGA3, ENSG00000111780, CEP15, PAQR5-DT, GCSH, UNC93B1, PRKCI, PEG10, BEND3, CAVIN1, DNAJC21,
ENSG00000279198, CHMP1A, GEMIN4, SLC7A11, GPN2, CBX8, WDR93, ENSG00000270714, PLBD2, CEBPZOS, ENSG00000267082, LINC00460, ENSG00000227671, ROR1-AS1, ENSG00000258690, ENSG00000255875, PITPNM1, MUC4, HK3, TRAC, DNAJC8, GCNT2P1, RNU6-89P, AP001267.2, PAICS,
SLC1A7, RNF40, MMP16, RAP1B, CCDC70, HEXD, AC113194.1, ENSG00000267446, ENSG00000273908, TATDN2P1, AL365295.1, RBM14-RBM4, H2AZ2-DT, WDR24, THSD1, SZT2, SYNJ1, TBC1D30, MCPH1-DT, CDR2L, ERICH6, ENSG00000260657, TFAP2C, HSPB3, ZNF618
